Set: PMC10291819-13287 2023 3380 MOESM11 ESM.pdf-43-SMAD3 SMAD3
Species: Homo sapiens
Database: Enrichr library Rummagene transcription factors
Study: PMC10291819
Set type: gene sets mined from supplementary tables of open-access papers
Resource: https://rummagene.com/

Genes (37):
PKP3, DNASE1L1, TSPAN15, TENT5C, S100A2, CDCP1, ARFGEF3, SLC14A1, PDE10A, RAMP1, PNMA2, MECOM, SYNGR1, OAS3, PCLO, TAFA3, TJP2, PABPC4L, FRMD4B, TPD52L1, TNFSF13B, LMNTD2, S1PR3, CSRP1, GSTT2B,
EPHB6, MBNL3, SH2D2A, LPAR3, ARHGEF28, GBGT1, GSTT2, ST3GAL5, ZNF804A, ST8SIA4, LYN, HTRA4
